Organism: Mus musculus
Source: Enrichr library Allen Brain Atlas
Set type: genes expressed above or below the brain average in a brain structure
Resource: http://www.brain-map.org/

Up-regulated or higher (301):
C9ORF116, Pals1, Clec4n, Golim4, Kera, Pjvk, Timm10, Mrpl22, Kirrel1, Shcbp1, Zfp146, Gmppb, Pth, Smad6, Dmrt3, Lrr1, Ccdc126, Cep152, Ccdc158, ZNF444, Ing3, Lrrc1, Cdx4, Il1a, Nhlrc1,
Dmc1, Klk14, ZNF449, Fbxo24, Nif3l1, Ubr1, Serpina7, Zdhhc3, Zmat1, Myom2, Saxo6, TP53BP2, Tnfaip3, Ufd1, Ttc9c, Hibch, Qrsl1, Zfp367, Esrrb, Prmt3, Spata21, Plcd4, Tm2d1, Fam8a1, Card9,
Anxa9, Klk10, Fbxo5, Pde12, Mrpl52, Sftpc, Cklf, Esrp2, Mep1b, Itgb1bp2, Ccr7, Rpgrip1l, Sox17, Ssbp1, Dmp1, S100a1, Npb, Akap14, Pcolce2, Msc, Fgd1, Timm8a1, Itgax, Stk24, C5ORF63,
Myo6, Mrpl46, Stk3, C3ORF20, C17ORF99, Ninj1, Slc10a6, Plpp5, Lgals1, Msh4, Pemt, Fermt3, Apol8, Esrrg, Gip, Hmgxb4, Trex2, Ctsw, Pcyox1l, Cwf19l2, Upp2, Gga3, Hccs, Cables2, Aqp1,
Hmcn1, Has1, Il7, Fgf16, Elmod2, Ube2u, Nrg3, Atp6v1g3, Agtr2, Rxfp2, Mrm3, Gpr183, Smc6, Tbc1d2b, Cgrrf1, Rassf6, Igsf10, Mbnl1, Tmem126b, C9ORF50, Atf1, Lrrc43, Shroom4, Slc37a4, Wdr59,
Grin2d, Hpn, Ak8, Asb17, Itga2, Bcas1, Spr, Chpf, Erbb3, Fchsd2, Otx2, Fbxo40, Zcchc4, Wdr81, Zdhhc1, Ptpn21, Osm, Polg2, Crygn, Pdcd2, Gimap1-gimap5, Wtap, Polh, Cidec, Mrpl47,
Syt3, Metap1, Ccr5, S100a13, Tal2, Dio1, Six6, Cad, ZNF274, Rbak, Sostdc1, Vgll1, Lyz1, P2ry2, Lrrc26, Rhbdd3, Ccr3, Elovl5, Il13ra2, C2cd2, Zfp30, Rpa2, Slc28a1, C9ORF173, Slc31a1,
C16ORF72, Nrm, Asb10, Sprr3, Fbxw10, Ino80d, Alg14, Bche, Tmem207, Pld1, C18ORF8, Nlrc3, Ppig, SIGLEC8, Unc5cl, Tmem86b, Elovl7, Helq, Rlim, Spp1, Tspan12, Nipbl, Abca1, Cdr2l, Sco1,
Ggps1, Rel, Ccr9, S100a8, Ganc, Usp25, Ocel1, Kcnj13, Nhs, Cxxc4, Ostf1, Pi4k2b, LOC101928991, Ttk, Sele, Tsen15, Lgals2, Emx2, Pla2g12a, Efs, Has3, Tff3, C3ORF17, C1ORF158, Qtrt2,
Dnai7, C8ORF82, Mucl3, Lypd4, Kifc3, Shisal2b, Cbfb, Senp5, Trim72, Gne, Odf1, Smc1a, Mipol1, Rpp14, Ogdhl, Inhba, Sgpp2, Ccr4, MAGEA11, Rgs13, Rragb, Fes, Zbbx, Parp2, Zfp511,
Erich1, Spag6, Ubtd1, Coq10a, C5ar1, Sec31a, Nop10, Rassf4, Ints2, Rft1, Pcyt1a, Ezr, Lcorl, Cfl2, Muc5b, Sesn2, ZNF454, Egflam, Itga9, Foxf1, Dap, Tchp, Dach2, Ppl, Fmo3,
Hars1, Eef1akmt2, Caprin2, Kctd10, Lpcat2, Sync, Itpr2, Prap1, Cfap70, Adamts3, Eci2, Zfp689, KIAA1919, Ms4a5, Ptger1, Kcnrg, Tet3, Or13g1, Mrps11, Ddx59, Ccdc42, Slc24a5, Kctd8, Cmc1, Fam111a,
Stard9

Down-regulated or lower (300):
Actl7b, Actn2, Adam10, Adamts18, Adcy6, Agap2, Aknad1, Alg9, Amn, Amz1, Anks4b, Ano2, Anxa13, Ap3m2, Ap4m1, Arf3, Astn1, Atxn2l, Avpr1a, Barhl2, Bcl11a, Bcl3, Bdnf, Bex4, Bmf,
Boll, Bpifb4, Btg3, C1QTNF9B, Ca4, Ca8, Hpca, Cacna1e, Cacna2d1, Cadps2, Calb1, Calhm5, Camk2a, Camk2b, Casd1, Cbln2, Cby1, Ccdc116, Ccnb2, Ccnd1, Cd46, Cdh11, Cdh8, Cdk5r1, Celf2,
Celf5, Chmp4c, Cimap1a, Cldn8, Clybl, Cnga4, Col25a1, Commd10, COMMD3-BMI1, Cpne5, Cpne7, Crabp2, Crebzf, Crip1, Cryl1, Cwc15, Cxadr, Cxcl13, Cxcl14, Cxcr4, CYP21A2, Cyp46a1, Dagla, Dapk2, Dcaf12l2,
Dcaf7, Dclre1b, Ddx5, Dgkg, Dlk2, Dlx6, Dmbt1, Doc2a, Dpagt1, Dpf1, Dpp10, Dpy19l2, Eddm3b, Eef1b2, Eif4enif1, Eif5a, Enox1, Eras, Ercc8, Erp29, Fah, Fam120c, Fblim1, Fbxl16, Fbxl19,
Fcgr2b, Ffar2, Flrt3, Fmo1, Foxj2, Fxyd6, Fzd2, Gabra4, Gabrb1, Gap43, Garnl3, Gfpt2, Gnat2, Gpm6a, Gpr55, Gprin1, Gria1, Grik2, Grik5, Grm7, Gsto2, Gtf2a2, Herc1, Hhat, HMP19,
Hook1, Hpcal4, Hpx, Hspa1l, Htr1a, Ifnar1, Igfbpl1, Igsf8, Il10rb, Il13ra1, Il1rapl1, Il34, Irf7, Itga11, Itm2c, Jph4, Kalrn, Kcna5, Kcnb1, Kcng3, Kcnj2, Kcnt2, Kdm4b, KIAA1024L, Klk5,
Krt81, Lama4, Lctl, Lhfpl2, Lipc, LOC728392, Lratd1, Lrrc45, Lsm6, Ltf, Ltk, Ly6h, Lypd6, Maged1, Magee2, Mansc1, Marveld1, Mcfd2, Mcm3, Mfsd2a, Mmp17, Mpo, Mpzl1, Mpzl2, Mybpc2,
Mybph, Mycbpap, Myoz1, Nat8b-ps, Nck2, Ncor1, Nell2, Nktr, Nlgn3, Nlrp2, Nme3, Nos3, Npy, Ntrk2, Nupr1, Nxph2, Oaf, Or4m1, Osbpl3, Osgep, Pamr1, Pbk, Pcdh18, Pcdha10, Pcdha11,
Pcdha5, Pcdhga11, Pcdhga12, Pde1a, Pde4b, Peli1, Pkn2, Pnrc2, Poglut2, Ppef2, Ppic, Pprc1, Prkar2b, Prkca, Prr14, Prr9, Prrc2b, Psd, Psme1, Ptprt, Ptpru, Rab11fip3, Rad51ap1, Ramp1, Ramp2,
Rapgefl1, Rasal1, Rasl11a, Rassf1, Rbm4b, Retreg2, Rfx3, Rims2, Rims3, Ripply3, Rnf2, Rtn4rl1, Rxrg, Sack1e, Sar1a, Sbf2, Scn2a, Scn2b, Scn3b, Sgsm2, Sh3rf3, Sirpa, Slc14a2, Slc1a5, Slc25a38,
Slc35a1, Slc66a1, Slc6a7, Sltm, Snrnp70, Spag5, Srsf11, Stx1a, Surf6, Synpr, Syt1, Syt10, Tef, Tent5b, Tfap2d, Tfap2e, Tgfb1i1, Thap1, Tial1, Tlr9, Tmem119, Tmem144, Tmem53, Tmem79, Tnfaip8l3,
Tnfsf13, Tnrc6b, Tpo, Trhde, Trp53rkb, Trpm6, Trpv1, Twf2, Txn2, Ube2k, Uggt2, Unc93a, Unk, Usp11, Utp18, Vamp2, Vgf, Vip, Vps11, Vwde, Wasf1, Wdr72, Zfp667, Zmym3, ZNF780A

Set: intermediate stratum of r2Ve
